Rab3gap1
Mus musculus, miEAA, miRTarBase mature

microRNAs (2):
mmu-miR-24-3p, mmu-miR-149-5p
